Organism: Homo sapiens
Source: DSigDB
Evidence: kinase inhibitor profiling, Kinome Scan panel

Targets (22):
- MKNK1 (MAPK interacting serine/threonine kinase 1): Kd 290.0 nM
- FLT3 (fms related receptor tyrosine kinase 3): Kd 1000.0 nM
- MAP3K19 (mitogen-activated protein kinase kinase kinase 19): Kd 240.0 nM
- STK10 (serine/threonine kinase 10): Kd 470.0 nM
- MAP2K5 (mitogen-activated protein kinase kinase 5): Kd 600.0 nM
- GAK (cyclin G associated kinase): Kd 13.0 nM
- RIPK2 (receptor interacting serine/threonine kinase 2): Kd 530.0 nM
- IRAK4 (interleukin 1 receptor associated kinase 4): Kd 540.0 nM
- CHEK2 (checkpoint kinase 2): Kd 800.0 nM
- LYN (LYN proto-oncogene, Src family tyrosine kinase): Kd 990.0 nM
- HIPK4 (homeodomain interacting protein kinase 4): Kd 310.0 nM
- IRAK1 (interleukin 1 receptor associated kinase 1): Kd 69.0 nM
- CSNK1E (casein kinase 1 epsilon): Kd 430.0 nM
- ABL1 (ABL proto-oncogene 1, non-receptor tyrosine kinase): Kd 520.0 nM; Kd 400.0 nM; Kd 780.0 nM; Kd 230.0 nM
- EGFR (epidermal growth factor receptor): Kd 0.57 nM; Kd 1.0 nM; Kd 1.4 nM; Kd 2.0 nM
- ERBB3 (erb-b2 receptor tyrosine kinase 3): Kd 790.0 nM
- ERBB4 (erb-b2 receptor tyrosine kinase 4): Kd 410.0 nM
- SBK1 (SH3 domain binding kinase 1): Kd 560.0 nM
- SLK (STE20 like kinase): Kd 920.0 nM
- LCK (LCK proto-oncogene, Src family tyrosine kinase): Kd 630.0 nM
- EPHA6 (EPH receptor A6): Kd 590.0 nM
- CDK7 (cyclin dependent kinase 7): Kd 610.0 nM

Compound: Gefitinib
